malignant hypertension
Homo sapiens, Alliance of Genome Resources disease annotations

A hypertension that is characterized by rapid onset of extremely high blood pressure.

Identifier: DOID:10824
Parent terms: is a hypertension
Child terms with annotated genes: malignant hypertensive renal disease (3); malignant secondary hypertension (3)
Evidence codes: IEP expression pattern

Associated genes (1):
- ADM (adrenomedullin): marker, IEP PMID:15284680

Further genes annotated to more specific terms (3):
- NHERF1 (NHERF family PDZ scaffold protein 1)
- PRKG2 (protein kinase cGMP-dependent 2)
- SLC9A3 (solute carrier family 9 member A3)
